Top 500 down genes for SARS-CoV-2 infection in Rhesus macaques at Group 1 dose in PBMCs at 7 DPI from GSE156701
Homo sapiens, Enrichr library COVID-19 Related Gene Sets 2021

Study: GSE156701
Set type: gene sets from coronavirus studies: infection signatures, host interactors and screen hits
Resource: https://maayanlab.cloud/covid19/

Genes (468):
ABHD12, ABHD3, ABHD5, ACAD10, ACIN1, ADAMTS13, ADARB1, ADAT3, ADORA2B, AGBL3, AHI1, AIRE, AKAP5, AKT2, ALCAM, ALDH1L2, AMER1, AP1S1, APBA1, APBB2, APBB3, APOLD1, APPL2, ARB2A, ARID3B,
ARL8A, ARMC7, ARRDC4, ARVCF, ASIP, ATF1, ATG13, ATP2A3, AXIN1, BACH2, BAIAP3, BCL10, BDKRB1, BDKRB2, BEND5, BICD1, BLK, BLNK, BNIP3, BNIPL, BRD1, BRPF3, BTAF1, BTBD2, BTBD7,
BTG1, BTG2, BTN2A1, C2CD2L, CA8, CADM1, CAMK1D, CAPRIN2, CAPS, CASP10, CASS4, CBX6, CBX7, CCDC117, CCDC141, CCDC39, CCNT2, CCR9, CD160, CD19, CD200R1, CD46, CD79A, CD79B, CD83,
CDC16, CDK6, CDYL, CEND1, CHCHD10, CHEK2, CHKA, CHML, CHN2, CHORDC1, CHST2, CLCF1, CLCN4, CLIP2, CLYBL, CMTM2, CMTM4, CMTM7, CNNM3, CNR2, COG1, COL10A1, COL15A1, COL18A1, CPSF6,
CR2, CRB3, CRTC2, CTDNEP1, CTDSPL2, CYSLTR2, DAZAP1, DBNDD1, DBT, DCUN1D3, DENND6B, DEPDC7, DERL3, DESI1, DHRS12, DIP2A, DLST, DNAJB1, DUSP14, DUSP5, DVL1, DYRK1B, EDARADD, EGLN2, ELK3,
EMD, ENTPD7, EPC1, EPM2AIP1, ERCC3, ERGIC1, ERI1, ERN1, ERRFI1, EYA3, EZH1, FAM193A, FAM20A, FAM219A, FAM219B, FAM43A, FAN1, FBRSL1, FBXO48, FBXW8, FCHO2, FCHSD2, FCRL1, FCRLA, FER1L5,
FMO5, FNBP1L, FOSB, FSD1L, FXYD1, FYCO1, GATAD1, GIGYF1, GJA9, GLIS3, GMEB2, GNAT2, GNG7, GNL3L, GNMT, GNPDA2, GPR137C, GPR153, GPSM3, GPX3, HDAC9, HECW2, HERC4, HHEX, HIC2,
HID1, HOXA7, HPGDS, HRK, HS3ST1, HSPB1, HSPBAP1, HSPH1, IKZF5, IL17RB, IL33R, IL5RA, ING3, INPP5F, INVS, IRX3, IVD, JDP2, JMJD6, KANSL3, KAT8, KATNBL1, KBTBD6, KBTBD8, KCNG2,
KCNH3, KCTD7, KDM4A, KDM4B, KDSR, KIT, KLF15, KLF16, KLHL14, KRABD3, KRR1, KRT18, KRTCAP3, LEPROTL1, LGALS12, LIG3, LMBRD1, LONRF1, LPP, LRCH1, LRIF1, LRRC32, LRRN1, LTC4S, LYRM7,
MAF, MAFF, MAGED1, MAML1, MAN2A2, MAP3K10, MAP3K2, MAP9, MAZ, MBOAT4, MCM8, MCPH1, MECP2, MEF2C, MEF2D, MEGF11, MEIS3, MFHAS1, MFN1, MGME1, MIA, MIER2, MKNK2, MPRIP, MS4A1,
MS4A2, MSL2, MTA3, MTCP1, MTMR12, MTX3, MYEF2, NAA60, NAALAD2, NCKAP5, NFAT5, NFKBID, NFKBIE, NOP9, NR2C2, NR3C1, NTNG2, NUFIP2, NXF1, ORAI3, OTUD3, OXR1, P4HA3, PANK4, PAX5,
PCDHGB7, PCGF5, PCMTD2, PDCD1, PDE4B, PDE6H, PDE7B, PDGFB, PEA15, PER3, PGAM2, PHACTR4, PHC3, PHF2, PHLDA1, PIBF1, PIGG, PIK3C2B, PIK3R2, PLA2G7, PLCB2, PLEKHA2, PLEKHM1, PNOC, POU2AF1,
POU2F1, PPM1M, PPP1R12B, PPP2R3A, PRDM10, PROZ, PTGES3, PWWP2A, PYGO2, R3HCC1L, RABGAP1, RAMP2, RANBP3L, RASA2, RBBP4, RBBP6, RBM12B, RBM15, RBM23, RBMX, RELL1, RHBDD2, RHOQ, RIPK2, RNF125,
RNF169, RNF220, RORA, RPRD1B, RPS13, RPS6KA5, RRP8, RTKN2, RUFY3, SAP25, SAP30L, SCAMP1, SCRIB, SEMA4F, SENP5, SERPINE2, SFT2D3, SH2B3, SLAIN2, SLC16A11, SLC16A7, SLC19A1, SLC25A16, SLC25A27, SLC26A4,
SLC31A2, SLC35E1, SLC4A7, SMNDC1, SNAPC3, SNX16, SOAT2, SOCS1, SOS1, SP140, SPAG1, SPCS1, SPON1, SPPL2A, SRSF10, SSH1, STAP1, STK17B, STK35, STRN, STRN4, STXBP4, SUCO, SULF2, SYNJ1,
TACR2, TAGAP, TAGLN, TARDBP, TATDN2, TCEA3, TCF20, TDRD6, TERF2, TESK2, TFEB, TGFB1, TIMM21, TLE1, TLR3, TMED1, TMED8, TMEM120B, TMEM186, TMEM238, TMOD2, TMTC2, TOM1L2, TP53RK, TPD52,
TRA2A, TRIM11, TRIM33, TRIM45, TRIM52, TRMT61A, TSC22D2, TSPAN13, TSPAN33, TSPYL4, TSPYL5, TTBK2, TTPAL, TUFT1, UCMA, UHRF2, ULK3, VAMP2, VAV2, VEGFB, VPREB3, VPS13B, VPS13D, VPS37A, WBP1,
WDR20, WNT5A, WWOX, ZBED6, ZBTB18, ZBTB21, ZBTB37, ZBTB4, ZBTB46, ZBTB8A, ZC3H10, ZC3H12A, ZC3H12B, ZC3H8, ZC3HAV1, ZCCHC7, ZMYM6, ZNF140, ZNF160, ZNF274, ZNF287, ZNF292, ZNF317, ZNF324, ZNF335,
ZNF343, ZNF354B, ZNF358, ZNF397, ZNF398, ZNF418, ZNF460, ZNF550, ZNF569, ZNF570, ZNF581, ZNF699, ZNF710, ZNF766, ZNF786, ZNF865, ZSWIM4, ZZEF1
